Relations of Homo sapiens HNRNPC in curated interaction databases, through Pathway Commons

HNRNPC interacts with A1BG (BIND) [PMID 10964780]; AAR2 (BioGRID) [PMID 28515276]; AATF (BioGRID) [PMID 31363146]; ACAD10 (IntAct/BioGRID) [PMID 30021884]; ACE2 (BioGRID) [PMID 36057605]; ACLY (BioGRID) [PMID 35831314]; ACTB (BioGRID) [PMID 35831314]; ACTL6A (BioGRID) [PMID 35831314]; ADAM30 (IntAct/BioGRID) [PMID 30021884]; ADAR (IntAct) [PMID 22810585]; ADARB1 (BioGRID) [PMID 33961781]; AGO1 (IntAct/BioGRID) [PMID 17932509]; AGO2 (IntAct/BioGRID) [PMID 17932509]; AGO4 (IntAct/BioGRID) [PMID 19167051]; AGR2 (BioGRID) [PMID 30575818]; AHCY (IntAct) [PMID 28877994]; AHCYL1 (BioGRID) [PMID 35831314]; AKAP9 (IntAct/BioGRID) [PMID 30021884]; ALYREF (IntAct) [PMID 11546873]; ANLN (BioGRID) [PMID 31586073]; AP1M1 (IntAct/BioGRID/HPRD) [PMID 16189514]; APEX1 (BioGRID) [PMID 28986522, 34079125]; APOBEC3B (BioGRID) [PMID 34004371]; APOBEC3D (IntAct/BioGRID) [PMID 28514442, 33961781]; APOBEC3F (BioGRID) [PMID 33961781].
HNRNPC interacts with AQR (BioGRID) [PMID 33961781]; ARID1A (BioGRID) [PMID 35831314]; ARRB2 (IntAct/BioGRID) [PMID 17620599]; ATF1 (BioGRID) [PMID 29884807, 35271311]; ATG13 (BioGRID) [PMID 35271311]; AUTS2 (IntAct/BioGRID) [PMID 30021884]; BANF1 (BioGRID) [PMID 19759913]; BAP1 (BioGRID) [PMID 35446349]; BARD1 (BioGRID) [PMID 22990118, 23585894]; BCLAF1 (BioGRID) [PMID 33961781]; BIRC3 (BioGRID) [PMID 30948266]; BLK (IntAct/BioGRID) [PMID 31980649]; BMI1 (IntAct/BioGRID) [PMID 34316702]; BRCA1 (BioGRID) [PMID 23585894]; BRCA2 (BioGRID) [PMID 23585894]; BRD4 (BioGRID) [PMID 31239290]; BRINP1 (BioGRID) [PMID 22446626]; BRIP1 (BioGRID) [PMID 23585894]; BTF3 (BioGRID) [PMID 33644029]; BTRC (IntAct/BioGRID) [PMID 21988832, 36199071]; BUD31 (BioGRID) [PMID 33961781]; C1QBP (IntAct) [PMID 28565870]; CAMSAP2 (IntAct/BioGRID) [PMID 30021884]; CAND1 (IntAct/BioGRID) [PMID 21145461]; CAP1 (BioGRID) [PMID 35831314].
HNRNPC interacts with CAPZB (BioGRID) [PMID 35271311]; CASC3 (BioGRID) [PMID 33961781]; CCDC12 (BioGRID) [PMID 33961781]; CCDC33 (IntAct/BioGRID) [PMID 30021884]; CCDC40 (IntAct/BioGRID) [PMID 30021884]; CCDC85B (IntAct/BioGRID/HPRD) [PMID 16189514]; CCDC9 (BioGRID) [PMID 33961781]; CCDC93 (IntAct/BioGRID) [PMID 26496610]; CCNE2 (IntAct/BioGRID) [PMID 30021884]; CCNF (BioGRID) [PMID 33729478, 36114006]; CDC40 (BioGRID) [PMID 33961781]; CDC5L (IntAct/BioGRID) [PMID 20467437, 30021884, 33961781]; CDCA5 (BioGRID) [PMID 31010829]; CDK2 (BioGRID) [PMID 21319273]; CDK7 (BioGRID) [PMID 36042349]; CDK9 (BioGRID) [PMID 26209609]; CDKN2A (IntAct/BioGRID) [PMID 17955473]; CEBPA (BioGRID) [PMID 18239623]; CELF1 (IntAct/BioGRID) [PMID 22365833, 29395067]; CEP135 (IntAct) [PMID 35709258]; CEP250 (BioGRID) [PMID 23443559]; CEP85 (IntAct/BioGRID) [PMID 30021884]; CFTR (IntAct/BioGRID) [PMID 26618866, 29924966, 31324722, 36012204]; CHCHD1 (BioGRID) [PMID 32877691]; CHD3 (BioGRID) [PMID 28977666].
HNRNPC interacts with CHD4 (BioGRID) [PMID 16217013, 28977666, 35831314]; CHMP4B (BioGRID) [PMID 31586073]; CHMP4C (BioGRID) [PMID 31586073]; CIC (BioGRID) [PMID 29844126]; CIT (BioGRID) [PMID 31586073]; CLEC2D (IntAct/BioGRID) [PMID 30021884]; CLEC7A (IntAct/BioGRID) [PMID 30021884]; CLK2 (BioGRID) [PMID 33961781]; CLK3 (IntAct/BioGRID) [PMID 23602568, 33961781]; CMTR1 (BioGRID) [PMID 30320910]; CNBP (IntAct/BioGRID) [PMID 17353931]; COLGALT1 (BioGRID) [PMID 35831314]; COPA (BioGRID) [PMID 35271311]; COPB2 (BioGRID) [PMID 35271311]; COPS3 (BioGRID) [PMID 35831314]; COPS5 (IntAct/BioGRID) [PMID 21145461]; CPSF6 (BioGRID) [PMID 35271311]; CRBN (BioGRID) [PMID 26990986]; CRNKL1 (BioGRID) [PMID 33961781, 35831314]; CSF2 (BIND) [PMID 16273101]; CSNK1A1 (BioGRID/HPRD) [PMID 15687492]; CSNK2A1 (IntAct/BioGRID/HPRD) [PMID 12564933, 22113938]; CSNK2A2 (HPRD) [PMID 12564933]; CTBP1 (IntAct) [PMID 31041561]; CTNNB1 (BioGRID) [PMID 27684187].
HNRNPC interacts with CTNNBL1 (BioGRID) [PMID 35831314]; CTTN (IntAct) [PMID 28877994]; CUL1 (IntAct/BioGRID) [PMID 21145461]; CUL2 (IntAct/BioGRID) [PMID 21145461]; CUL3 (IntAct/BioGRID) [PMID 21145461, 35563538]; CUL4B (BioGRID) [PMID 35831314]; CUL5 (IntAct/BioGRID) [PMID 21145461]; CUL7 (BioGRID) [PMID 24711643]; CUL9 (BioGRID) [PMID 35505093]; CUX2 (IntAct/BioGRID) [PMID 30021884]; CWC15 (BioGRID) [PMID 35831314]; CWC22 (BioGRID) [PMID 33961781]; CWF19L1 (BioGRID) [PMID 33961781]; CWF19L2 (BioGRID) [PMID 33961781]; CYLD (BioGRID) [PMID 27591049, 31762063]; DDA1 (BioGRID) [PMID 37689310]; DDRGK1 (BioGRID) [PMID 32807901]; DDX17 (HPRD) [PMID 15848144]; DDX21 (IntAct/BioGRID) [PMID 15034300, 30021884, 35271311, 35831314]; DDX23 (HPRD) [PMID 15848144]; DDX24 (BioGRID) [PMID 35864588]; DDX39B (BioGRID) [PMID 27684187, 35831314]; DDX41 (IntAct) [PMID 25920683]; DDX5 (BioGRID/HPRD) [PMID 15848144, 35271311]; DDX50 (HPRD) [PMID 15034300].
HNRNPC interacts with DDX6 (IntAct) [PMID 26184334]; DENND2B (IntAct/BioGRID) [PMID 30021884]; DHX30 (BioGRID) [PMID 33961781]; DHX36 (BioGRID) [PMID 33961781]; DHX40 (BioGRID) [PMID 34079125]; DHX8 (BioGRID) [PMID 33961781]; DHX9 (IntAct/BioGRID/HPRD) [PMID 11687588, 14704337, 15034300, 15848144, 35271311, 35831314]; DICER1 (IntAct) [PMID 21858095]; DISC1 (IntAct/BioGRID) [PMID 32296183]; DKC1 (BioGRID) [PMID 33961781]; DLG4 (IntAct/BioGRID) [PMID 21653829]; DNAJA1 (BioGRID) [PMID 35831314]; DNAJC11 (BioGRID) [PMID 31536960]; DNAJC17 (IntAct/BioGRID) [PMID 30021884]; DPF2 (BioGRID) [PMID 35831314]; DPP4 (BioGRID) [PMID 34709727]; DSP (BioGRID) [PMID 35831314]; DUSP11 (BioGRID) [PMID 33961781]; DYRK2 (IntAct) [PMID 32707033]; ECT2 (BioGRID) [PMID 22990118, 31586073]; ECT2L (IntAct/BioGRID) [PMID 30021884]; EED (BioGRID) [PMID 24457600]; EFTUD2 (BioGRID/HPRD) [PMID 15848144, 22939629]; EIF2AK2 (IntAct/BioGRID) [PMID 21903422]; EIF4A3 (IntAct/BioGRID) [PMID 14730019, 23084401].
HNRNPC interacts with ELAVL1 (BioGRID/HPRD) [PMID 15848144, 19322201, 29395067, 35271311]; ELAVL2 (IntAct/BioGRID) [PMID 28514442, 33961781]; EMC9 (BioGRID) [PMID 35271311]; EML4 (BioGRID) [PMID 35831314]; ENY2 (BioGRID) [PMID 35271311]; EP300 (BioGRID) [PMID 33742100]; EPS8 (IntAct/BioGRID) [PMID 25416956]; ERG (BioGRID) [PMID 24591637]; ESR1 (BioGRID) [PMID 20348541]; ESS2 (BioGRID) [PMID 33961781]; EZH2 (BioGRID) [PMID 36517590]; F8 (IntAct/BioGRID) [PMID 30021884]; FAM120A (BioGRID) [PMID 33961781, 35271311]; FAM120C (BioGRID) [PMID 33961781]; FANCD2 (BioGRID) [PMID 31180492]; FAS (IntAct/BioGRID) [PMID 21988832]; FBL (HPRD) [PMID 15848144]; FBXO6 (BioGRID) [PMID 22268729]; FBXW11 (IntAct/BioGRID) [PMID 28514442]; FBXW7 (BioGRID) [PMID 33658012]; FGR (IntAct/BioGRID) [PMID 31980649]; FN1 (BioGRID) [PMID 19738201]; FOLR1 (BioGRID) [PMID 34185411]; FOSL2 (BioGRID) [PMID 35831314]; FOXA1 (BioGRID) [PMID 30572598].
HNRNPC interacts with FSBP (IntAct/BioGRID) [PMID 30021884]; FUS (IntAct/BioGRID) [PMID 27460707, 29884807, 35271311]; FXR2 (IntAct/BioGRID/HPRD) [PMID 16189514]; FYTTD1 (IntAct/BioGRID) [PMID 30021884, 33961781]; FZR1 (BioGRID) [PMID 33306668]; GABARAP (IntAct) [PMID 20562859]; GABARAPL1 (IntAct) [PMID 20562859]; GABARAPL2 (IntAct) [PMID 20562859]; GAN (BioGRID) [PMID 26460568]; GATAD2B (BioGRID) [PMID 35831314]; GH1 (IntAct) [PMID 17353931]; GLDC (BioGRID) [PMID 34244482]; GNL1 (BioGRID) [PMID 26344197]; GOLGA3 (BioGRID) [PMID 35831314]; GPAM (IntAct/BioGRID) [PMID 30021884]; GPHN (BioGRID) [PMID 33961781]; GPKOW (IntAct/BioGRID) [PMID 30021884]; GRB2 (BIND/IntAct/BioGRID/HPRD) [PMID 9516488, 30021884]; GRWD1 (BioGRID) [PMID 29991511]; GSPT2 (IntAct/BioGRID) [PMID 28514442, 33961781]; H1-10 (HPRD) [PMID 15848144]; H1-2 (HPRD) [PMID 15848144]; H1-4 (BioGRID) [PMID 33961781]; H2AC11 (BioGRID) [PMID 24981860]; H2AC13 (BioGRID) [PMID 24981860].
HNRNPC interacts with H2AC15 (BioGRID) [PMID 24981860]; H2AC16 (BioGRID) [PMID 24981860]; H2AC17 (BioGRID) [PMID 24981860]; H2AC4 (BioGRID) [PMID 27248496]; H2AC8 (BioGRID) [PMID 27248496]; H2AX (IntAct/BioGRID) [PMID 20000738]; H2BC3 (BioGRID) [PMID 27248496]; H3-3A (BioGRID) [PMID 35831314]; H3-3B (BioGRID) [PMID 35831314]; H4C1 (BioGRID) [PMID 27248496, 30804502]; H4C11 (BioGRID) [PMID 27248496, 30804502]; H4C12 (BioGRID) [PMID 27248496, 30804502]; H4C13 (BioGRID) [PMID 27248496, 30804502]; H4C14 (BioGRID) [PMID 27248496, 30804502]; H4C15 (BioGRID) [PMID 27248496, 30804502]; H4C16 (BioGRID) [PMID 27248496, 30804502]; H4C2 (BioGRID) [PMID 27248496, 30804502]; H4C3 (BioGRID) [PMID 27248496, 30804502]; H4C4 (BioGRID) [PMID 27248496, 30804502]; H4C5 (BioGRID) [PMID 27248496, 30804502]; H4C6 (BioGRID) [PMID 27248496, 30804502]; H4C8 (BioGRID) [PMID 27248496, 30804502]; H4C9 (BioGRID) [PMID 27248496, 30804502]; HCK (IntAct/BioGRID) [PMID 31980649]; HDAC1 (BioGRID) [PMID 35831314].
HNRNPC interacts with HDAC2 (BioGRID) [PMID 35831314]; HEXIM1 (BioGRID) [PMID 29845934]; HMGB1 (IntAct/BioGRID) [PMID 29721183]; HMGN4 (BioGRID) [PMID 33961781]; HNF4A (BIND) [PMID 14988562]; HNRNPA0 (BioGRID) [PMID 35271311]; HNRNPA1 (IntAct/BioGRID/HPRD) [PMID 11546873, 14704337, 15848144, 17643375, 22446626, 25324306 and 5 more]; HNRNPA1L2 (IntAct/BioGRID) [PMID 30021884]; HNRNPA2B1 (IntAct/BioGRID/HPRD) [PMID 15848144, 30021884, 35271311, 35831314]; HNRNPA3 (BioGRID/HPRD) [PMID 15848144, 35271311, 35831314]; HNRNPAB (BioGRID) [PMID 35271311]; HNRNPCL1 (IntAct/BioGRID) [PMID 22939629, 32296183, 33961781]; HNRNPCL2 (IntAct/BioGRID) [PMID 32296183, 33961781]; HNRNPD (IntAct/BioGRID) [PMID 22365833, 26318153, 26496610, 35271311]; HNRNPDL (BioGRID) [PMID 35271311, 35831314]; HNRNPH1 (BioGRID) [PMID 26760575, 35271311]; HNRNPK (HPRD) [PMID 15848144]; HNRNPL (BioGRID/HPRD) [PMID 15848144, 28611215, 33961781, 35271311]; HNRNPM (BioGRID) [PMID 22939629, 35831314]; HNRNPR (BioGRID/HPRD) [PMID 15848144, 22939629, 33961781, 35271311]; HNRNPU (IntAct/BioGRID/HPRD) [PMID 15848144, 26496610, 35271311]; HNRNPUL2 (BioGRID) [PMID 33961781]; HSPA1A (BioGRID) [PMID 35831314]; HSPA1B (BioGRID) [PMID 35831314]; HSPA7 (BioGRID) [PMID 35831314].
HNRNPC interacts with HSPA8 (BioGRID) [PMID 35831314]; HTT (IntAct) [PMID 17500595, 32814053]; IFI44L (HPRD) [PMID 15848144]; IFIT1 (IntAct/BioGRID) [PMID 21642987]; IGF2BP1 (BioGRID) [PMID 35271311]; IGF2BP2 (BioGRID) [PMID 33961781]; IKBKE (IntAct) [PMID 17353931]; IL7R (BioGRID) [PMID 23151878]; ILF2 (IntAct/BioGRID) [PMID 26186194, 28514442, 33961781]; ILF3 (IntAct/DIP/BioGRID) [PMID 18337511, 29395067, 33961781, 35271311]; ILVBL (BioGRID) [PMID 22939629]; INPPL1 (BioGRID) [PMID 35271311]; INS (BioGRID) [PMID 32457219]; ISY1 (BioGRID) [PMID 33961781]; ITFG1 (BioGRID) [PMID 25437307]; ITGA4 (BioGRID) [PMID 22623428]; IVNS1ABP (BioGRID) [PMID 23825951]; JUN (IntAct) [PMID 25609649]; KDM1A (BioGRID) [PMID 35831314]; KHDRBS1 (BioGRID) [PMID 22939629, 35271311]; KHDRBS2 (BioGRID) [PMID 17643375]; KHDRBS3 (IntAct/BioGRID) [PMID 10688190, 19447967]; KIF14 (BioGRID) [PMID 31586073]; KIF20A (BioGRID) [PMID 31586073]; KIF23 (BioGRID) [PMID 31586073].
HNRNPC interacts with KLHL20 (BioGRID) [PMID 33961781]; KMT5A (IntAct/BioGRID) [PMID 24981860, 30021884]; KPNA1 (BioGRID) [PMID 35271311]; KPNA2 (IntAct/BioGRID) [PMID 21988832, 25416956]; KPNA3 (IntAct/BioGRID/HPRD) [PMID 10688190, 16189514, 19447967, 25416956, 35271311]; KPNA4 (IntAct/BioGRID) [PMID 25416956, 32296183, 35044719, 35271311]; KPNA5 (IntAct/BioGRID) [PMID 32296183]; KPNB1 (BioGRID) [PMID 35271311]; KRAS (IntAct/BioGRID/HPRD) [PMID 16189514, 27684187]; KRT14 (BioGRID) [PMID 22939629]; KRT17 (BioGRID) [PMID 29859926]; KRT18 (BioGRID) [PMID 35831314]; L1TD1 (IntAct) [PMID 25702638]; LAPTM5 (IntAct/BioGRID) [PMID 30021884]; LARP1 (BioGRID) [PMID 33961781]; LARP1B (BioGRID) [PMID 33961781]; LARP4B (BioGRID) [PMID 33961781]; LARP7 (BioGRID) [PMID 29845934]; LIN28A (IntAct/BioGRID) [PMID 33961781, 34816099]; LIN28B (BioGRID) [PMID 33961781]; LMBRD1 (BioGRID) [PMID 22939629]; LMNA (BioGRID) [PMID 25948554]; LMO2 (IntAct/BioGRID) [PMID 25416956]; LMO3 (IntAct/BioGRID/HPRD) [PMID 16189514]; LOXL2 (BioGRID) [PMID 31409639].
HNRNPC interacts with MAGEH1 (IntAct/BioGRID) [PMID 30021884]; MAGOH (IntAct/BioGRID) [PMID 23084401]; MALAT1 (BioGRID) [PMID 28973437]; MAP1LC3A (IntAct) [PMID 20562859]; MAP1LC3B (IntAct) [PMID 20562859]; MAP4 (BioGRID) [PMID 35271311]; MAP7 (BioGRID) [PMID 33961781]; MAPT (IntAct/BioGRID) [PMID 26269332, 34965173, 35063084]; MATR3 (IntAct/BioGRID) [PMID 26496610, 29511296, 29884807]; MAU2 (BioGRID) [PMID 31010829]; MBD2 (BioGRID) [PMID 35831314]; MBD3 (BioGRID) [PMID 35831314]; MCM2 (BioGRID) [PMID 25963833]; MCM5 (BioGRID) [PMID 25963833]; MDC1 (BioGRID) [PMID 22990118]; MED1 (BioGRID) [PMID 26344197]; MEN1 (BioGRID) [PMID 35850772]; MEOX2 (BioGRID) [PMID 32296183]; MEPCE (BioGRID) [PMID 17643375, 29845934]; METTL14 (IntAct/BioGRID) [PMID 29507755]; MGMT (BioGRID) [PMID 16226712]; MICALL2 (BioGRID) [PMID 36307841]; MKI67 (HPRD) [PMID 15848144]; MKRN1 (BioGRID) [PMID 33961781]; MKRN2 (BioGRID) [PMID 33961781].
HNRNPC interacts with MKRN3 (BioGRID) [PMID 33961781]; MMP12 (IntAct/BioGRID) [PMID 30021884]; MOSPD2 (IntAct) [PMID 29858488]; MOV10 (BioGRID) [PMID 33961781]; MRPL23 (IntAct/BioGRID) [PMID 30021884]; MRPL40 (BioGRID) [PMID 22939629]; MRPL42 (BioGRID) [PMID 22939629]; MRPS9 (BioGRID) [PMID 22939629]; MSX2 (BioGRID) [PMID 35356984]; MTA2 (BioGRID) [PMID 35831314]; MTERF3 (BioGRID) [PMID 33961781]; MTF1 (BioGRID) [PMID 28416769]; MTMR7 (IntAct/BioGRID) [PMID 25659891, 28514442]; MYBBP1A (BioGRID) [PMID 22939629]; MYC (IntAct/BioGRID) [PMID 17353931, 21150319, 29467282, 30415952, 35013218, 36424410]; MYCN (BioGRID) [PMID 35013218]; MYLK2 (IntAct/BioGRID) [PMID 31980649]; MYO6 (IntAct/BioGRID) [PMID 29467281]; NAPA (IntAct) [PMID 28877994]; NAPG (IntAct) [PMID 28877994]; NCAM2 (IntAct/BioGRID) [PMID 30021884]; NCAPH (BioGRID) [PMID 35271311]; NCBP1 (IntAct/BioGRID) [PMID 19262567, 32960270, 33961781]; NCBP2 (IntAct) [PMID 32960270]; NCBP3 (IntAct/BioGRID) [PMID 32960270, 33961781].
HNRNPC interacts with NCL (HPRD) [PMID 15848144]; NCOA5 (BioGRID) [PMID 33961781]; NCOR2 (IntAct) [PMID 35044719]; NEDD8 (IntAct/BioGRID) [PMID 21145461]; NEK4 (IntAct/BioGRID) [PMID 25798074]; NFKB2 (IntAct) [PMID 14743216]; NGRN (BioGRID) [PMID 33961781]; NKAPD1 (IntAct/BioGRID) [PMID 28514442]; NKRF (BioGRID) [PMID 33961781]; NLRP3 (IntAct/BioGRID) [PMID 26496610]; NLRP7 (BioGRID) [PMID 33838681]; NOLC1 (HPRD) [PMID 15848144]; NONO (HPRD) [PMID 15848144]; NOP14 (IntAct/BioGRID) [PMID 30021884]; NOP2 (HPRD) [PMID 15848144]; NPM1 (BioGRID/HPRD) [PMID 15848144, 35831314]; NR2C2 (BioGRID) [PMID 30463901]; NR5A1 (IntAct) [PMID 24635384]; NTRK1 (BioGRID) [PMID 25921289]; NUDCD2 (BioGRID) [PMID 32665550]; NUFIP2 (IntAct/BioGRID) [PMID 21653829]; NUP42 (BioGRID) [PMID 33961781]; NUPR1 (BioGRID) [PMID 32780723]; NXF1 (BioGRID) [PMID 18337511]; OBSL1 (BioGRID) [PMID 24711643].
HNRNPC interacts with OGT (BioGRID) [PMID 32994395]; OR5A2 (IntAct/BioGRID) [PMID 30021884]; PABPC1 (BioGRID) [PMID 24981860, 33961781]; PABPC4L (BioGRID) [PMID 33961781]; PABPC5 (BioGRID) [PMID 33961781]; PACSIN2 (BioGRID) [PMID 35831314]; PAIP1 (BioGRID) [PMID 33961781]; PAK4 (IntAct) [PMID 29100370]; PALB2 (BioGRID) [PMID 23585894]; PAN2 (BioGRID) [PMID 23398456]; PARP1 (HPRD) [PMID 15848144]; PAWR (BioGRID) [PMID 35831314]; PAX6 (IntAct/BioGRID) [PMID 32296183]; PCBP1 (BioGRID) [PMID 27684187]; PDGFB (HPRD) [PMID 10409733]; PDZD8 (BioGRID) [PMID 35271311]; PFN2 (BioGRID) [PMID 35831314]; PHAX (BioGRID) [PMID 33961781]; PHB1 (BioGRID) [PMID 27025967]; PHF6 (BioGRID) [PMID 22720776]; PHGDH (IntAct/BioGRID) [PMID 28877994, 36147463]; PHKB (IntAct/BioGRID/HPRD) [PMID 16189514]; PIAS1 (BioGRID/HPRD) [PMID 15848144, 34537242]; PIH1D1 (BioGRID) [PMID 28515276]; PIN1 (IntAct/BioGRID/HPRD) [PMID 16189514].
HNRNPC interacts with PINK1 (BioGRID) [PMID 31300519]; PITPNM3 (IntAct/BioGRID) [PMID 30021884]; PJA1 (BioGRID) [PMID 21461837]; PKDREJ (IntAct/BioGRID) [PMID 30021884]; PLEKHA4 (BioGRID) [PMID 31091453]; PLEKHA7 (IntAct) [PMID 28877994]; PNN (BioGRID) [PMID 33961781]; PPA1 (BioGRID) [PMID 35831314]; PPHLN1 (BioGRID) [PMID 33961781]; PPIA (BioGRID) [PMID 25678563]; PPIE (BioGRID) [PMID 27684187, 33961781]; PPP1CA (IntAct/BioGRID) [PMID 25593058, 29669786]; PPP1CC (BioGRID) [PMID 30344098]; PPP1R12A (BioGRID) [PMID 35831314]; PPP2R5D (BioGRID) [PMID 35831314]; PPP6R3 (BioGRID) [PMID 35831314]; PRAME (BioGRID) [PMID 22912744]; PRC1 (BioGRID) [PMID 31586073]; PRKDC (BioGRID/HPRD) [PMID 14704337, 15848144]; PRKN (BioGRID) [PMID 24244333, 32929329, 35256949, 35509820]; PRKRA (BioGRID) [PMID 33961781]; PRMT1 (BioGRID) [PMID 34728620]; PRNP (BioGRID) [PMID 29791485]; PRP4K (BioGRID) [PMID 35271311]; PRPF40A (BioGRID) [PMID 35831314].
HNRNPC interacts with PRPF8 (IntAct/BioGRID/HPRD) [PMID 15034300, 15848144, 28515276, 35831314]; PRR3 (BioGRID) [PMID 33961781]; PSAP (BioGRID) [PMID 35831314]; PSD2 (IntAct/BioGRID) [PMID 30021884]; PSMA3 (BioGRID) [PMID 22079093, 30009671]; PSMG1 (BioGRID) [PMID 35831314]; PSPC1 (BioGRID) [PMID 35271311]; PTBP2 (IntAct/BioGRID) [PMID 22365833]; PTBP3 (BioGRID) [PMID 33961781]; PTCD1 (BioGRID) [PMID 33961781]; PTK6 (IntAct/BioGRID) [PMID 31980649]; PTPN11 (BioGRID) [PMID 35831314]; PUF60 (IntAct/BioGRID) [PMID 17353931, 22939629]; PUM1 (BioGRID) [PMID 33961781]; PUM2 (BioGRID) [PMID 33961781]; PURG (BioGRID) [PMID 33961781]; QKI (BioGRID) [PMID 33961781]; RAB5A (IntAct/BioGRID) [PMID 31980649]; RABL6 (BioGRID) [PMID 35831314]; RAD51 (BioGRID) [PMID 23585894]; RAF1 (BioGRID) [PMID 36244648]; RALY (IntAct/BioGRID) [PMID 22365833, 22939629, 26344197, 30021884, 32296183, 33961781 and 1 more]; RALYL (IntAct/BioGRID) [PMID 10688190, 16189514, 19447967, 25416956, 32296183]; RANBP1 (BioGRID) [PMID 35831314]; RANBP2 (BioGRID) [PMID 26344197, 35831314].
HNRNPC interacts with RARA (BioGRID) [PMID 35831314]; RBBP4 (BioGRID) [PMID 35831314]; RBBP6 (BioGRID) [PMID 33961781]; RBM14 (BioGRID) [PMID 35271311]; RBM22 (BioGRID) [PMID 33961781]; RBM39 (BioGRID) [PMID 28302793, 35271311]; RBM41 (IntAct/BioGRID/HPRD) [PMID 16189514, 21516116, 25416956]; RBM45 (IntAct/BioGRID) [PMID 26979993, 33961781]; RBM47 (BioGRID) [PMID 33961781]; RBM4B (BioGRID) [PMID 33961781]; RBM8A (IntAct) [PMID 11546873]; RBMS2 (BioGRID) [PMID 33961781]; RBMX (BioGRID) [PMID 22939629, 35271311]; RBMXL1 (BioGRID) [PMID 33961781]; RBPMS2 (IntAct/BioGRID) [PMID 32296183]; RBX1 (BioGRID) [PMID 30349055]; RC3H1 (BioGRID) [PMID 23663784, 29395067, 30209976]; RC3H2 (BioGRID) [PMID 23663784, 30209976]; RDX (BioGRID) [PMID 35831314]; RECQL4 (BioGRID) [PMID 29229926]; REPIN1 (BioGRID) [PMID 33961781]; RHOBTB1 (BioGRID) [PMID 31871319]; RHOBTB2 (BioGRID) [PMID 31871319]; RIGI (BioGRID) [PMID 32513696]; RNF113A (BioGRID) [PMID 35819319].
HNRNPC interacts with RNF139 (HPRD) [PMID 16189514]; RNF2 (BioGRID) [PMID 24457600]; RNF4 (IntAct/BioGRID) [PMID 29180619, 32296183, 32521226]; RNPS1 (BioGRID) [PMID 22939629, 33961781]; RPL31 (BioGRID) [PMID 34079125]; RPL36 (BioGRID) [PMID 24981860]; RPL6 (BioGRID) [PMID 26344197]; RPN1 (IntAct) [PMID 28877994]; RPRD1B (IntAct) [PMID 28877994]; RPS19 (BioGRID) [PMID 35831314]; RPS3A (BioGRID) [PMID 35831314]; RPSA (IntAct) [PMID 28877994]; RPUSD4 (BioGRID) [PMID 33961781]; RRBP1 (IntAct) [PMID 28877994]; RRP7A (BioGRID) [PMID 22939629]; RRS1 (BioGRID) [PMID 22939629]; RSPRY1 (IntAct) [PMID 28877994]; RTN1 (BioGRID) [PMID 33961781]; SAFB (IntAct/BioGRID) [PMID 28877994, 35831314]; SAFB2 (BioGRID) [PMID 33961781]; SAP18 (BioGRID) [PMID 22939629]; SART1 (BioGRID) [PMID 22939629]; SASH3 (IntAct/BioGRID) [PMID 30021884]; SCARNA22 (BioGRID) [PMID 22751105]; SDC4 (IntAct) [PMID 28877994].
HNRNPC interacts with SDCBP (IntAct/BioGRID) [PMID 25416956, 32296183]; SEC13 (IntAct) [PMID 28877994]; SEC23A (IntAct) [PMID 28877994]; SEC23B (IntAct) [PMID 28877994]; SEC24C (IntAct) [PMID 28877994]; SEH1L (IntAct) [PMID 28877994]; SEMA4F (IntAct/BioGRID) [PMID 30021884]; SEMA7A (IntAct) [PMID 28877994]; SEPHS1 (IntAct) [PMID 28877994]; SEPTIN2 (IntAct) [PMID 28877994]; SEPTIN7 (IntAct/BioGRID) [PMID 22939629, 28877994]; SEPTIN9 (BioGRID) [PMID 35831314]; SERPINH1 (IntAct) [PMID 28877994]; SET (IntAct) [PMID 28877994]; SETD1A (IntAct) [PMID 28877994]; SF1 (IntAct/BioGRID) [PMID 28877994, 35831314]; SF3A1 (BioGRID) [PMID 22939629, 35271311, 35831314]; SF3A2 (IntAct/BioGRID) [PMID 17332742, 35831314]; SF3A3 (BioGRID) [PMID 35831314]; SF3B1 (BioGRID/HPRD) [PMID 15848144, 35271311]; SF3B2 (IntAct/BioGRID) [PMID 22365833, 33961781, 35831314]; SF3B3 (HPRD) [PMID 15848144]; SF3B4 (BioGRID) [PMID 35831314]; SFPQ (IntAct/BioGRID/HPRD) [PMID 15848144, 22939629, 28877994]; SGF29 (IntAct) [PMID 28877994].
HNRNPC interacts with SGTA (IntAct) [PMID 28877994]; SH3BGRL (IntAct/BioGRID) [PMID 31980649]; SH3GL1 (IntAct) [PMID 28877994]; SH3KBP1 (IntAct/BioGRID) [PMID 19531213, 28877994]; SHANK3 (IntAct/BioGRID) [PMID 21653829]; SHC1 (IntAct/BioGRID) [PMID 31980649]; SHKBP1 (IntAct) [PMID 28877994]; SIPA1L3 (IntAct) [PMID 28877994]; SLBP (IntAct) [PMID 28877994]; SLU7 (BioGRID) [PMID 35831314]; SMARCA4 (BioGRID) [PMID 16217013, 35831314]; SMARCA5 (BioGRID) [PMID 35831314]; SMARCB1 (BioGRID) [PMID 35831314]; SMARCC1 (BioGRID) [PMID 16217013, 35831314]; SMARCC2 (BioGRID) [PMID 35831314]; SMARCD1 (BioGRID) [PMID 21988832]; SMARCD2 (BioGRID) [PMID 35831314]; SMARCE1 (BioGRID) [PMID 35831314]; SMN1 (IntAct) [PMID 28877994]; SMN2 (IntAct) [PMID 28877994]; SMTN (IntAct) [PMID 28877994]; SMU1 (BioGRID) [PMID 22939629]; SNAI1 (BioGRID) [PMID 29331416]; SNCA (BioGRID) [PMID 36634849]; SND1 (IntAct/BioGRID) [PMID 30021884].
HNRNPC interacts with SNIP1 (BioGRID) [PMID 30404004]; SNRNP200 (BioGRID/HPRD) [PMID 15848144, 22939629, 35831314]; SNRNP40 (BioGRID) [PMID 35831314]; SNRNP70 (IntAct/BioGRID) [PMID 28877994, 29802200, 35831314]; SNRPA (BioGRID) [PMID 35271311, 35831314]; SNRPA1 (BioGRID/HPRD) [PMID 15848144, 35831314]; SNRPB (BioGRID) [PMID 35271311]; SNRPB2 (BioGRID) [PMID 35831314]; SNRPC (BioGRID) [PMID 33961781, 35271311]; SNRPF (BioGRID) [PMID 35271311]; SNU13 (BioGRID) [PMID 22939629]; SNW1 (IntAct/BioGRID) [PMID 20467437, 28877994, 33961781, 35831314]; SNX1 (BioGRID) [PMID 35831314]; SNX9 (IntAct) [PMID 28877994]; SORBS1 (IntAct) [PMID 28877994]; SORBS2 (IntAct) [PMID 28877994]; SOX2 (BioGRID) [PMID 21280222]; SPINT1 (IntAct) [PMID 28877994]; SPOP (BioGRID) [PMID 32905556]; SPRTN (BioGRID) [PMID 33567341]; SPTAN1 (IntAct/BioGRID) [PMID 28877994, 35831314]; SPTBN1 (IntAct) [PMID 28877994]; SQSTM1 (IntAct) [PMID 28877994]; SRC (IntAct/BioGRID) [PMID 28877994, 31980649]; SREK1 (BioGRID/HPRD) [PMID 14559993].
HNRNPC interacts with SRPK1 (IntAct/BioGRID/HPRD) [PMID 15034300, 23602568, 35831314]; SRPK2 (IntAct/BioGRID) [PMID 23602568, 26167880]; SRRM2 (IntAct/BioGRID) [PMID 16159877, 28877994]; SRRT (IntAct) [PMID 28877994]; SRSF1 (BioGRID/HPRD) [PMID 15848144, 33961781]; SRSF3 (BioGRID) [PMID 33961781]; SRSF4 (BioGRID) [PMID 35831314]; SRSF5 (BioGRID) [PMID 33961781]; SRSF7 (BioGRID) [PMID 33961781]; SRSF8 (BioGRID) [PMID 33961781]; SSR1 (IntAct) [PMID 28877994]; SSR3 (BioGRID) [PMID 22939629]; SSRP1 (IntAct/BioGRID/HPRD) [PMID 15034300, 35271311, 35831314]; SSX2IP (IntAct/BioGRID) [PMID 30021884]; STAU1 (BioGRID) [PMID 23125841, 29395067, 33961781]; STAU2 (BioGRID) [PMID 33961781]; STOML2 (IntAct) [PMID 28877994]; STON2 (IntAct) [PMID 28877994]; STRBP (BioGRID) [PMID 33961781, 35271311]; STRN3 (BioGRID) [PMID 35831314]; SUGP2 (BioGRID) [PMID 33961781]; SUMO1 (IntAct/BioGRID) [PMID 25416956, 32296183]; SUMO1P1 (IntAct/BioGRID) [PMID 25416956]; SUPT5H (BioGRID) [PMID 35271311]; SUPV3L1 (BioGRID) [PMID 33961781].
HNRNPC interacts with SYF2 (BioGRID) [PMID 33961781]; SYNCRIP (BioGRID) [PMID 33961781, 35271311]; SYT4 (IntAct/BioGRID) [PMID 30021884]; TADA2A (BioGRID) [PMID 20508642]; TAF15 (BioGRID) [PMID 29884807]; TARDBP (IntAct/BioGRID) [PMID 20020773, 32814053]; TCF4 (IntAct/BioGRID) [PMID 30021884]; TCOF1 (HPRD) [PMID 15848144]; TEPSIN (IntAct/BioGRID) [PMID 26496610]; TFCP2 (BioGRID) [PMID 31501420]; TFIP11 (BioGRID) [PMID 35831314]; THRAP3 (BioGRID) [PMID 33961781]; TIPARP (BioGRID) [PMID 35439318]; TMPO (BioGRID) [PMID 28902428]; TNFRSF1B (IntAct) [PMID 14743216]; TNIP2 (BioGRID) [PMID 27609421]; TNIP3 (IntAct/BioGRID) [PMID 30021884]; TOMM22 (BioGRID) [PMID 31536960]; TOMM40 (BioGRID) [PMID 31536960]; TOP1 (IntAct/BioGRID/HPRD) [PMID 15848144, 22939629, 35271311]; TOP2A (IntAct/BioGRID/HPRD) [PMID 15034300, 15848144, 35831314]; TP53 (BioGRID) [PMID 35505093]; TPBG (BioGRID) [PMID 22939629]; TRA2A (BioGRID) [PMID 22939629, 33961781]; TRA2B (BioGRID) [PMID 33961781, 35831314].
HNRNPC interacts with TRAF3 (BioGRID) [PMID 28031331]; TRAF6 (IntAct) [PMID 17353931]; TRIM14 (BioGRID) [PMID 29053956]; TRIM24 (BioGRID) [PMID 35803934]; TRIM25 (IntAct/BioGRID) [PMID 22810585, 29117863]; TRIM28 (BioGRID) [PMID 29955894]; TRIM31 (BioGRID) [PMID 34650049]; TRIM37 (BioGRID) [PMID 33194618]; TRIM55 (BioGRID) [PMID 22939629]; TRIM67 (BioGRID) [PMID 36215168]; TSR1 (BioGRID) [PMID 35831314]; TTBK1 (IntAct/BioGRID) [PMID 30021884]; TTLL13 (IntAct/BioGRID) [PMID 30021884]; TUBA1A (IntAct) [PMID 27291054]; TUBA1B (BioGRID) [PMID 35831314]; TUBB3 (IntAct/BioGRID) [PMID 27291054, 35831314]; TUBB4B (BioGRID) [PMID 35831314]; TWNK (BioGRID) [PMID 33961781]; U2AF2 (BioGRID) [PMID 22939629, 26641092, 35831314]; UBC (BioGRID) [PMID 16196087]; UBE2A (BioGRID) [PMID 28031328]; UBE2I (IntAct/BioGRID/HPRD) [PMID 16189514, 25416956]; UBL4A (BioGRID) [PMID 23246001]; UBQLN2 (BioGRID) [PMID 30442662]; UFL1 (BioGRID) [PMID 32807901].
HNRNPC interacts with UPF1 (BioGRID) [PMID 33961781]; UPF3A (IntAct) [PMID 11546873]; USP15 (BioGRID) [PMID 35831314]; USP37 (BioGRID) [PMID 26299517]; USP39 (BioGRID) [PMID 22939629]; USP47 (BioGRID) [PMID 35831314]; USP7 (BioGRID) [PMID 36243803]; UTP14A (BioGRID) [PMID 22939629]; UTP3 (IntAct/BioGRID) [PMID 30021884]; VAPB (BioGRID) [PMID 22939629]; VCAM1 (IntAct/BioGRID) [PMID 19738201, 22623428]; VCP (BioGRID) [PMID 35831314]; VDAC2 (IntAct/BioGRID) [PMID 30021884]; VDAC3 (BioGRID) [PMID 31536960]; VHL (BioGRID) [PMID 21942715]; VIRMA (BioGRID) [PMID 29507755]; VRK1 (BioGRID) [PMID 28927264]; VRK3 (BioGRID) [PMID 28927264]; WDR18 (BioGRID) [PMID 22939629]; WDR5 (BioGRID) [PMID 33022573]; WDR76 (BioGRID) [PMID 27248496, 31353912]; WEE2-AS1 (BioGRID) [PMID 36123327]; WRAP73 (IntAct/BioGRID) [PMID 24981860]; WWP2 (BioGRID) [PMID 31048545]; XAB2 (BioGRID) [PMID 33961781].
HNRNPC interacts with XIAP (BioGRID) [PMID 17287399]; XPO1 (BioGRID) [PMID 26673895]; XRCC5 (BioGRID) [PMID 14704337]; XRN2 (BioGRID) [PMID 29395067]; YAP1 (BioGRID) [PMID 31501420]; YBX1 (IntAct/BioGRID) [PMID 22118625, 25497084, 33961781]; YES1 (IntAct/BioGRID) [PMID 31980649]; YTHDC1 (BioGRID) [PMID 33961781]; YWHAE (BioGRID) [PMID 16260042, 20462248]; YWHAQ (BioGRID) [PMID 15161933, 20618440]; YWHAZ (IntAct) [PMID 15161933, 20618440]; ZC3H11A (BioGRID) [PMID 33961781]; ZC3H14 (BioGRID) [PMID 33961781]; ZC3H18 (IntAct/BioGRID) [PMID 22939629, 29298432]; ZC3H3 (BioGRID) [PMID 33961781]; ZCCHC3 (BioGRID) [PMID 33961781]; ZFR (BioGRID) [PMID 33961781, 35271311]; ZFYVE26 (IntAct/BioGRID) [PMID 25416956]; ZNF326 (BioGRID) [PMID 33961781]; ZNF330 (BioGRID) [PMID 34079125]; ZNF346 (BioGRID) [PMID 33961781]; ZNF57 (IntAct/BioGRID) [PMID 30021884]; ZNF581 (IntAct/BioGRID/HPRD) [PMID 16189514]; ZNF804A (IntAct/BioGRID) [PMID 30021884]; ZRANB1 (BioGRID) [PMID 35944360].
HNRNPC is in a complex with ACTB (CORUM) [PMID 16217013]; ACTL6A (CORUM) [PMID 16217013]; ALYREF (CORUM) [PMID 11991638]; AQR (CORUM) [PMID 11991638]; ARID1A (CORUM) [PMID 16217013]; CACTIN (CORUM) [PMID 11991638]; CDC40 (CORUM) [PMID 11991638]; CDC5L (CORUM) [PMID 11991638]; CHD4 (CORUM) [PMID 16217013]; CRNKL1 (CORUM) [PMID 11991638]; CWC15 (CORUM) [PMID 11991638]; CWC22 (CORUM) [PMID 11991638]; CWC27 (CORUM) [PMID 11991638]; DDX21 (CORUM) [PMID 15034300]; DDX23 (CORUM) [PMID 11991638]; DDX41 (CORUM) [PMID 11991638]; DDX5 (CORUM) [PMID 11991638]; DHX35 (CORUM) [PMID 11991638]; DHX38 (CORUM) [PMID 11991638]; DHX8 (CORUM) [PMID 11991638]; DHX9 (CORUM) [PMID 15034300]; DPF2 (CORUM) [PMID 16217013]; EFTUD2 (CORUM) [PMID 11991638]; EIF4A3 (CORUM) [PMID 11991638]; ESS2 (CORUM) [PMID 11991638].
HNRNPC is in a complex with FRG1 (CORUM) [PMID 11991638]; GATAD2B (CORUM) [PMID 16217013]; GPATCH1 (CORUM) [PMID 11991638]; HDAC1 (CORUM) [PMID 16217013]; HDAC2 (CORUM) [PMID 16217013]; HNRNPA1 (CORUM) [PMID 11991638]; HNRNPA2B1 (CORUM) [PMID 11991638]; HNRNPA3 (CORUM) [PMID 11991638]; HNRNPF (CORUM) [PMID 11991638]; HNRNPH1 (CORUM) [PMID 11991638]; HNRNPK (CORUM) [PMID 11991638]; HNRNPM (CORUM) [PMID 11991638]; HNRNPR (CORUM) [PMID 11991638]; HNRNPU (CORUM) [PMID 11991638]; ISY1 (CORUM) [PMID 11991638]; LSM2 (CORUM) [PMID 11991638]; LSM3 (CORUM) [PMID 11991638]; MAGOH (CORUM) [PMID 11991638]; MBD2 (CORUM) [PMID 16217013]; MBD3 (CORUM) [PMID 16217013]; MTA2 (CORUM) [PMID 16217013]; MTREX (CORUM) [PMID 11991638]; PABPC1 (CORUM) [PMID 11991638]; PLRG1 (CORUM) [PMID 11991638]; PNN (CORUM) [PMID 11991638].
HNRNPC is in a complex with PPIE (CORUM) [PMID 11991638]; PPIL1 (CORUM) [PMID 11991638]; PPIL3 (CORUM) [PMID 11991638]; PPWD1 (CORUM) [PMID 11991638]; PRP4K (CORUM) [PMID 11991638]; PRPF19 (CORUM) [PMID 11991638]; PRPF6 (CORUM) [PMID 11991638]; PRPF8 (CORUM) [PMID 11991638, 15034300]; RALY (CORUM) [PMID 11991638]; RBBP4 (CORUM) [PMID 16217013]; RBM22 (CORUM) [PMID 11991638]; RBM8A (CORUM) [PMID 11991638]; RBMX (CORUM) [PMID 11991638]; SART1 (CORUM) [PMID 11991638]; SF3A1 (CORUM) [PMID 11991638]; SF3A2 (CORUM) [PMID 11991638]; SF3A3 (CORUM) [PMID 11991638]; SF3B1 (CORUM) [PMID 11991638]; SF3B2 (CORUM) [PMID 11991638]; SF3B3 (CORUM) [PMID 11991638]; SLU7 (CORUM) [PMID 11991638]; SMARCA4 (CORUM) [PMID 16217013]; SMARCB1 (CORUM) [PMID 16217013]; SMARCC1 (CORUM) [PMID 16217013]; SMARCC2 (CORUM) [PMID 16217013].
HNRNPC is in a complex with SMARCD2 (CORUM) [PMID 16217013]; SMARCE1 (CORUM) [PMID 16217013]; SNRNP200 (CORUM) [PMID 11991638]; SNRNP40 (CORUM) [PMID 11991638]; SNRPA1 (CORUM) [PMID 11991638]; SNRPB (CORUM) [PMID 11991638]; SNRPB2 (CORUM) [PMID 11991638]; SNRPD1 (CORUM) [PMID 11991638]; SNRPD2 (CORUM) [PMID 11991638]; SNRPD3 (CORUM) [PMID 11991638]; SNRPE (CORUM) [PMID 11991638]; SNRPF (CORUM) [PMID 11991638]; SNRPG (CORUM) [PMID 11991638]; SNW1 (CORUM) [PMID 11991638]; SRPK1 (CORUM) [PMID 15034300]; SRRM1 (CORUM) [PMID 11991638]; SRRM2 (CORUM) [PMID 11991638]; SRSF1 (CORUM) [PMID 11991638]; SSRP1 (CORUM) [PMID 15034300]; SYF2 (CORUM) [PMID 11991638]; SYNCRIP (CORUM) [PMID 11991638]; TFIP11 (CORUM) [PMID 11991638]; TOP2A (CORUM) [PMID 15034300]; U2AF1 (CORUM) [PMID 11991638]; WDR83 (CORUM) [PMID 11991638].
HNRNPC is in a complex with XAB2 (CORUM) [PMID 11991638]; ZCCHC8 (CORUM) [PMID 11991638].